CD2BP2 (Homo sapiens): relations recorded in MSigDB transcription factor motif sets

CD2BP2 has its expression controlled by ELK1; ETS1; ETV7; FOXF2; FOXQ1; GABPA; GABPB1; GABPB2; LEF1; NF1; PAX4; SP1; VDR.